Organism: Staphylococcus aureus USA300
Source: iModulonDB, dataset staph_precise
Method: independent component analysis of an RNA expression compendium

Member genes:
- USA300HOU_RS00780: hypothetical protein
- sitA (USA300HOU_RS03420): metal ABC transporter substrate-binding protein [Inorganic ion transport and metabolism]
- mtsC (USA300HOU_RS03425): membrane protein [Inorganic ion transport and metabolism]
- mntB (USA300HOU_RS03430): phosphonate ABC transporter ATP-binding protein [Inorganic ion transport and metabolism]
- USA300HOU_RS06605: hypothetical protein
- gpmA (USA300HOU_RS13070): 2,3-bisphosphoglycerate-dependent phosphoglycerate mutase [Carbohydrate transport and metabolism]

iModulon: component 26 iModulon
Function: Manganese Acquisition
Category: Metal Homeostasis
Overlap with the known regulon: precision 50%, recall 75%
